Phenotype: mitochondrial rho- mutation frequency: increased (methyl methanesulfonate)
Species: Saccharomyces cerevisiae S288C
Database: Saccharomyces Genome Database phenotype annotations
Parent terms: is a mitochondrial rho- mutation frequency: increased

Genes whose perturbation gives this phenotype (1):
- THI4 (thiamine thiazole synthase): null, classical genetics PMID:9367751
